SOX9 (Homo sapiens): relations recorded in curated interaction databases

SOX9 interacts with ARID1A (IntAct/BioGRID) [PMID 35140242]; ARID1B (IntAct/BioGRID) [PMID 35140242]; ARID2 (IntAct/BioGRID) [PMID 35140242]; ARID3A (IntAct/BioGRID) [PMID 35140242]; ARID3B (IntAct/BioGRID) [PMID 35140242]; ARID4B (IntAct/BioGRID) [PMID 35140242]; ATP6V1H (IntAct/BioGRID) [PMID 21988832]; BCL7C (IntAct/BioGRID) [PMID 35140242]; BCL9 (IntAct/BioGRID) [PMID 35140242]; BRD4 (BioGRID) [PMID 32416067]; BRD7 (IntAct/BioGRID) [PMID 35140242]; BTRC (BioGRID) [PMID 25632159]; CALM1 (IntAct) [PMID 12810722]; CALM2 (IntAct) [PMID 12810722]; CALM3 (IntAct) [PMID 12810722]; CAMK2B (IntAct) [PMID 12810722]; CHD7 (IntAct/BioGRID) [PMID 35140242]; CIC (IntAct/BioGRID) [PMID 35140242]; CREB1 (HPRD) [PMID 19113914]; CREB3L4 (BioGRID) [PMID 12732631]; CREBBP (IntAct/BioGRID/HPRD) [PMID 12732631, 35140242]; CUL1 (BioGRID) [PMID 33173725]; CUL2 (BioGRID) [PMID 33173725]; CUL3 (BioGRID) [PMID 33173725]; CUL4A (BioGRID) [PMID 33173725].
SOX9 interacts with CUL4B (BioGRID) [PMID 33173725]; CUL5 (BioGRID) [PMID 33173725]; CUX1 (IntAct/BioGRID) [PMID 35140242]; DPF1 (IntAct/BioGRID) [PMID 35140242]; DPF2 (IntAct/BioGRID) [PMID 35140242]; ELF3 (BioGRID) [PMID 27310669]; EP300 (IntAct/BioGRID/HPRD) [PMID 12732631, 15623506, 19828133, 35140242]; EP400 (IntAct/BioGRID) [PMID 35140242]; FBXO7 (BioGRID) [PMID 35242855]; FBXW7 (BioGRID) [PMID 27566146, 32024555, 35840806]; GSK3B (BioGRID) [PMID 27566146, 32024555]; H3-3A (BioGRID) [PMID 36089195]; H3-3B (BioGRID) [PMID 36089195]; H3C1 (BioGRID) [PMID 36089195]; H3C10 (BioGRID) [PMID 36089195]; H3C11 (BioGRID) [PMID 36089195]; H3C12 (BioGRID) [PMID 36089195]; H3C2 (BioGRID) [PMID 36089195]; H3C3 (BioGRID) [PMID 36089195]; H3C4 (BioGRID) [PMID 36089195]; H3C6 (BioGRID) [PMID 36089195]; H3C7 (BioGRID) [PMID 36089195]; H3C8 (BioGRID) [PMID 36089195]; HDAC5 (BioGRID) [PMID 31690832]; HERC1 (BioGRID) [PMID 24155239].
SOX9 interacts with HNF1B (BioGRID) [PMID 35140242]; HNF4A (BIND) [PMID 14988562]; HSPA1A (BioGRID/HPRD) [PMID 11356186]; HSPA1B (BioGRID/HPRD) [PMID 11356186]; HSPA7 (BioGRID) [PMID 11356186]; KDM2B (IntAct/BioGRID) [PMID 35140242]; KDM6A (IntAct/BioGRID) [PMID 35140242]; KEAP1 (BioGRID) [PMID 33173725]; KLHL1 (BioGRID) [PMID 33173725]; KLHL13 (BioGRID) [PMID 33173725]; KLHL3 (BioGRID) [PMID 33173725]; KMT2C (IntAct/BioGRID) [PMID 35140242]; KMT2D (IntAct/BioGRID) [PMID 35140242]; KPNB1 (BIND/HPRD) [PMID 11323423, 15889150]; MAF (BioGRID/HPRD) [PMID 12381733]; MAVS (BioGRID) [PMID 35103914]; MED12 (BioGRID/HPRD) [PMID 12136106]; MIDEAS (IntAct/BioGRID) [PMID 35140242]; NCOA3 (IntAct/BioGRID) [PMID 35140242]; NCOA6 (IntAct/BioGRID) [PMID 35140242]; NEMP1 (IntAct/BioGRID) [PMID 35140242]; NFIA (IntAct/BioGRID) [PMID 35140242]; NFIB (IntAct) [PMID 35140242]; NFIC (IntAct/BioGRID) [PMID 35140242]; NFIX (IntAct/BioGRID) [PMID 35140242].
SOX9 interacts with NR5A1 (BioGRID/HPRD) [PMID 9774680]; PAX6 (IntAct/BioGRID) [PMID 35140242]; PAXIP1 (IntAct/BioGRID) [PMID 35140242]; PBRM1 (IntAct/BioGRID) [PMID 35140242]; PHF10 (IntAct/BioGRID) [PMID 35140242]; PRR12 (IntAct/BioGRID) [PMID 35140242]; RCAN1 (IntAct) [PMID 35914814]; RGPD1 (IntAct/BioGRID) [PMID 35140242]; RGPD2 (BioGRID) [PMID 35140242]; RUNX2 (IntAct/DIP/BioGRID) [PMID 17142326, 20593410]; SCX (BioGRID) [PMID 19828133]; SMAD2 (BioGRID) [PMID 15623506]; SMAD3 (BioGRID) [PMID 15623506]; SMARCA2 (IntAct/BioGRID) [PMID 35140242]; SMARCA4 (IntAct/BioGRID) [PMID 35140242]; SMARCB1 (IntAct/BioGRID) [PMID 35140242]; SMARCC1 (IntAct/BioGRID) [PMID 35140242]; SMARCC2 (IntAct/BioGRID) [PMID 35140242]; SMARCD1 (IntAct/BioGRID) [PMID 35140242]; SMARCD2 (IntAct/BioGRID) [PMID 35140242]; SPEN (HPRD) [PMID 11331609]; SRPK1 (BioGRID) [PMID 23602568]; TLE1 (IntAct/BioGRID) [PMID 35140242]; TRAF2 (HPRD) [PMID 12136106]; TRIM67 (BioGRID) [PMID 36215168].
SOX9 interacts with TRPS1 (IntAct/BioGRID) [PMID 35140242]; TRRAP (IntAct/BioGRID) [PMID 35140242]; UBE2I (IntAct/BioGRID) [PMID 19692572, 35140242]; UBN2 (IntAct/BioGRID) [PMID 35140242]; USP18 (BioGRID) [PMID 33694203]; VIRMA (BioGRID) [PMID 29507755]; WLS (IntAct) [PMID 28734904, 31286866]; ZBTB7A (BioGRID) [PMID 23727861]; ZNF281 (IntAct/BioGRID) [PMID 35140242]; ZNF609 (IntAct/BioGRID) [PMID 35140242]; ZRANB1 (BioGRID) [PMID 34798260, 35944360].